Organism: Macaca mulatta
Source: Gene Ontology annotations
Aspect: biological process
Evidence codes: IEA electronic annotation; ISS sequence or structural similarity

Genes annotated directly (2):
- FADD (Fas associated via death domain): involved in, IEA; ISS
- RIPK3 (receptor interacting serine/threonine kinase 3): involved in, ISS

Genes annotated directly: involved in, IEA (5):
- AIM2 (absent in melanoma 2)
- FOXN1 (forkhead box N1)
- NCKAP1L (NCK associated protein 1 like)
- SIT1 (signaling threshold regulating transmembrane adaptor 1)
- ZC3H8 (zinc finger CCCH-type containing 8)

Further genes annotated to more specific terms (2):
SIVA1, FAS

GO term: T cell homeostasis
The process of regulating the proliferation and elimination of T cells such that the total number of T cells within a whole or part of an organism is stable over time in the absence of an outside stimulus.
Identifier: GO:0043029
Synonyms: T lymphocyte homeostasis; T-cell homeostasis; T-lymphocyte homeostasis
Parent terms: is a lymphocyte homeostasis
Child terms with annotated genes: activation-induced cell death of T cells (2)
